MP:0000301 decreased atrioventricular cushion size
Mus musculus, Enrichr library MGI Mammalian Phenotype 2017

Set type: genes associated with a phenotype

Genes (10):
Pdpn, Cited2, Adam19, Vcan, Erbb4, Snai2, Tbx2, Nfatc1, Ece1, Epha3
